Organism: Homo sapiens
Source: DisGeNET, all sources
Class: Neoplastic Process

Score 0.3 or more (26):
CEBPA, DNMT3A, FANCB, KMT2A, FANCA, BLM, BRCA1, ERCC4, FANCC, FANCD2, FANCE, FANCF, FANCG, RAD51, RAD51C, XRCC2, MAD2L2, UBE2T, SBDS, FANCL, FANCI, FANCM, PALB2, CTC1, BRIP1,
SLX4

Score 0.1 to 0.3 (18):
RUNX1 ELANE BCL2 RUNX1T1 CD34 CCR7 MECOM FLT3 IDH1 IDH2 KIT NCAM1 NPM1 NUP98 ABCB1 TP53 TSC2 TBC1D9

Score below 0.1, mostly text-mined (589):
CD33, CSF3, SCT, MYH11, CXCR4, KAT6A, ASXL1, JAK2, MDM2, BCR, CPOX, CSF3R, EZH2, MCL1, MPO, ABCC1, PIK3CD, VEGFA, WT1, EBP, TBX22, TET2, CD38, CDKN2B, CTNNB1,
HOXA9, MDM4, PIK3CA, PIK3CB, PIK3CG, TSC1, VDR, ABCG2, MIR155, CALR, CD19, CDKN2A, CREBBP, CSF2, GATA2, HIF1A, IL2, IL6, MLLT3, MSH3, NRAS, PTPN11, PTP4A3, NSD1, BAALC,
ABL1, ACTB, AKT1, FAS, BAX, CBFB, CDK9, CDKN1B, DCK, MLANA, FLT1, MTOR, GABPA, GFI1, IL2RA, IL3RA, CXCL8, IL18, ISG20, KRAS, LGALS3, NFE2L2, PML, PTPA, MAPK8,
MAP2K7, RARA, SPP1, MLLT10, ABCC3, SEPTIN6, TESC, HAVCR2, MIR34A, ABO, AHR, ANPEP, XIAP, ATM, CBL, CD6, CD80, CD44, CDA, CHEK1, CSF1R, DAPK1, DNMT1, ERCC2, ERG,
ETS1, FABP4, FGFR1, GATA1, GSTT1, IL1RAP, INPP5D, KDR, LMO2, LRP1, MEIS1, CD200, NFATC1, NME1, NOTCH1, NT5E, PPARG, EIF2AK2, RET, SRSF2, SLC12A3, SOAT1, STAT3, AURKA, VEGFC,
VIM, DEK, NR4A3, NUP214, HMGA2, ELL, ADGRG1, BABAM2, BCLAF1, MVP, BCL2L11, EFS, MRPL28, TXNIP, SMR3B, SUB1, KDM1A, HPGDS, TRIB2, NXT1, FOXP3, SIRT6, ASXL2, ARID1B, MARCKSL1,
WLS, CAB39L, SLCO6A1, GSTK1, MALAT1, LIN28B, MIR142, MIR29B1, MIR29B2, MIR335, ALL1, H3P9, H3P10, AADAC, ACR, ADM, TLE5, AGER, JAG1, AKR1B1, AMFR, BIRC5, APOA1, APOE, AR,
ARR3, ASAH1, ATR, BCAT1, OPN1SW, BRAF, BST1, CASP1, CASP9, CASR, CBFA2T3, CD14, CD36, CD40, CD40LG, CD47, CD74, CDH2, CDK2, CDK7, CDK8, CDKN1A, CDKN1C, CDKN3, CEBPB,
CEL, CHD4, CIRBP, ABCC2, CSNK1A1, CTAG1B, CCN2, CTSB, CTSK, CTSL, CXADR, CYP2C19, CYP2D6, CYP3A4, CYP7A1, DAP, DBH, ACE, DECR1, TIMM8A, DGUOK, DRD2, ARID3A, ATN1, DUSP7,
E2F1, E2F3, EGF, EGFR, EIF4B, ELN, EP300, EPAS1, EPHA1, EPHB2, EPHB4, ESR1, ETS2, ETV6, EVPL, F2, PTK2B, FCGR1A, FCGR3A, FCGR3B, FCGRT, FDXR, FGFR3, VEGFD, FOXO3,
FLNA, FOSB, GAS6, KAT2A, GEM, GLI1, GLI3, GLUL, GNA12, GRN, GSTM1, MSH6, H2AX, HIP1, HLA-A, HLA-DRB4, HLF, HMMR, HMOX1, NR4A1, HOXA4, HOXB2, HOXC5, HTC2, IDUA,
IFNG, IGFBP2, IL2RG, IL3, IL6ST, IL7, IL7R, CXCR2, TNFRSF9, IL17A, IDO1, IRF3, IRF7, ITGAM, ITGB2, JAK1, JARID2, KIR3DL1, LAMP2, RPSA, LCK, LCP2, LLGL1, SMAD4, SMAD5,
MATK, MAP3K5, CXCL9, MITF, MLLT1, AFDN, MLLT6, MMP2, MMP9, MSD, MSH2, MT1E, MTHFR, MYO1F, MYB, MYC, MYH8, MYH9, NUCLEOLIN, SEPTIN2, NEDD8, NF1, NFE2, GNE, NONO,
ORC5, PA2G4, PAFAH1B1, PAX5, PIM1, PIN1, PKD1, PLA2G4A, PLCG1, PLG, PLS3, PMAIP1, POU4F1, PPP2R2A, PRKAA1, PRKAA2, PRKAB1, PRKAR1A, MAPK1, MAPK7, PSMA7, PSMB9, PTBP1, PTPRA, PVR,
NECTIN2, MOK, RAF1, KDM5A, RELA, RGS2, RING1, RNF2, ROBO2, RORA, RPS6KA1, RREB1, RRM1, S100A8, SATB1, CCL2, CX3CL1, FBXW4, PMEL, SMARCB1, SOS1, SPARC, SPG7, SPN, SSX2,
STAT5A, STAT5B, SYK, SYT1, MAP3K7, TAFAZZIN, TBCE, TRBV20OR9-2, PRDX2, TERT, TFE3, TFRC, THPO, TIAM1, TLE1, TLE4, TLR2, TLR4, TOP1, NR2C2, TRAF2, TTC4, TXN, TYR, UBE2I,
VCAM1, XBP1, XPO1, YWHAE, ZMYM2, TFPI2, PTP4A2, CDR3, MLRL, H4C9, GFI1B, H4C1, H4C4, H4C6, H4C12, H4C11, H4C3, H4C8, H4C2, H4C5, H4C13, H4C14, CNTNAP1, GAS7, PIR,
DLK1, INPP4B, SOCS2, DDX18, MBD4, SOCS3, ASH2L, USP2, AURKB, KLF4, NCR2, NCR1, APOBEC3B, CARTPT, NCOR1, IKBKE, HDAC9, HDAC4, MTSS1, NR1I3, ABI1, TANK, BCL2L10, ABCB6, LRPPRC,
TRIM13, CTDSPL, CD96, GPHN, LILRB2, IKZF1, SEMA3A, NCOA2, CIB1, ATG7, NES, KDM5B, SEPTIN9, MLLT11, SLC27A5, LILRB4, GLIPR1, CEP43, KAT7, CHEK2, AKAP13, ACOT7, ZHX2, KLRK1, DKK1,
ARHGAP26, SIPA1L3, KDM6B, DICER1, SIRT3, SF3B1, PRAME, PIGN, DAPK2, CADM1, PRKD2, SAMHD1, GNL3, LATS2, CHORDC1, TBK1, CD274, ERVW-1, EHD3, SYCP3, FIS1, ADIPOR1, HERC5, ZBTB7A, WT1-AS,
CMPK1, BCL11A, UGT1A1, TUG1, RMDN3, SOX6, ZC3H15, PBK, RPRM, SLC12A9, TIGAR, BIRC6, KLHL1, BCORL1, PRDM16, VSIR, GORASP1, WNK1, PHF23, ASRGL1, ULBP1, PARP9, PHF6, MAML2, SYVN1,
GLIS2, DERL3, TWIST2, TMEM132D, H4C16, OSCP1, CCDC26, SIRPA, IL23R, CLEC12A, ZNF296, APOBEC3A, CTAG1A, EBF3, TUSC7, FRYL, RTL1, CSAG3, CASC15, MIRLET7B, MIR122, MIR126, MIR130A, MIR132, MIR143,
MIR144, MIR145, MIR146A, MIR149, MIR150, MIR183, MIR191, MIR192, MIR203A, MIR21, MIR210, MIR212, MIR217, MIR223, MIR29A, MIR17HG, MIR342, H4C15, MIR363, MIR451A, MIR483, LEF1-AS1, LOC646762, CXADRP1, NCF1,
MIR663A, POTEF, CDKN2B-AS1, VTRNA2-1, BMI1P1, SYCE1L, MIR181A1HG, HOTTIP, MIR3151, KLRC4-KLRK1, APOBEC3A_B, CSAG2, PERCC1, RN7SL263P

Disease: Acute monocytic leukemia
UMLS: C0023465
